Relations of Homo sapiens ZNF267 in curated interaction databases, through Pathway Commons

ZNF267 interacts with ADORA2B (IntAct/BioGRID) [PMID 21988832]; ATF2 (BIND) [PMID 15546613]; ATP6V0A1 (IntAct/BioGRID) [PMID 21988832]; CACNG5 (IntAct/BioGRID) [PMID 28514442, 33961781]; CDK11A (IntAct/BioGRID) [PMID 23602568]; CUL3 (BioGRID) [PMID 35563538]; E2F4 (BIND) [PMID 11799067, 15525513, 15782160]; EPHA7 (IntAct/BioGRID) [PMID 21988832]; ESR1 (BIND) [PMID 15345050]; FHIP1B (IntAct) [PMID 34882091]; H3-4 (BIND) [PMID 16025112]; JUN (BIND) [PMID 15546613]; MBD2 (HPRD) [PMID 12588985]; POLR2A (BIND) [PMID 15899964]; RBL2 (BIND) [PMID 15525513]; SOX2 (BioGRID) [PMID 34732716]; SP1 (BIND) [PMID 3040262]; TAF1 (BIND) [PMID 12808131, 15899964, 15988478]; TFAP2A (BIND) [PMID 3040262]; TP53 (BioGRID) [PMID 32807901]; TRIM28 (IntAct/BioGRID) [PMID 28514442, 33961781, 35271311]; TRIM54 (IntAct/BioGRID) [PMID 31391242]; XPA (HPRD) [PMID 11058119]; YBX1 (BIND) [PMID 15750632]; ZBED1 (HPRD) [PMID 16189514].
ZNF267 interacts with ZEB1 (BIND) [PMID 15674322]; ZNF418 (BioGRID) [PMID 33961781]; ZNF460 (BioGRID) [PMID 33961781].